# ZNF664 (zinc finger protein 664)

Organism: Homo sapiens
Source: ChEA3 tissue library, breast
Content: genes co-expressed with the factor in samples of this tissue

Co-expressed genes (300):
TMED2, SUDS3, SCYL2, UNC119B, ERI2, TSPAN13, ZMYND11, TOB1, TMBIM6, MBTD1, JADE3, ATXN7L3B, PLEKHF2, ZBTB26, JPT2, GPR160, UBFD1, CDV3, FOXA1, TMEM106C, MLEC, NUDT12, HMGN1, CAND1, AP1G1,
PPM1H, MIER3, PAIP1, HOOK1, GRHL2, CDH1, CNOT11, SNX4, DHX40, SMARCD2, TIMELESS, PDIK1L, KLHL12, BLTP2, TMED10, TWF1, TDG, XPOT, DDX42, LTAP1, SPIN3, NEMP1, DDX5, RAD23B, HLTF,
FYTTD1, PIP4K2C, SUCO, GNA13, SLC39A9, ZFP62, TOP2B, LRRC37A16P, ZBTB6, PLS1, GTF2IP4, EPCAM, CLTC, RRN3, LRRC1, CCNJ, DDX23, MPP7, FAM8A1, STRBP, KANSL2, USP7, COIL, DENR, PAPOLA,
MBTPS1, CCDC47, LRATD2, ERLIN2, ANKRD18EP, PRKAR1A, MTNAP1, SLC9A2, MCCC2, GNPNAT1, LYPLA1, CERS6, KCTD3, ZNF680, UTP18, COPB2, GLE1, GLYR1, ZBTB41, EXOC6, CMTM4, TBK1, SRSF1, MAGEF1, NCAM2,
SRSF9, PTGES3, RAB6C, AGR2, CDC50B, TAF7, TOPBP1, AAGAB, CPSF6, ZNF138, RALGPS2, SLC35A1, SP1, CAPRIN1, DCPH1, GSPT1, RCC2, GXYLT1, COPZ1, ZNF140, INTS14, SPOPL, MAP4K3, GTF2I, DYNLL2,
MED13L, TAF9B, CS, MYEF2, CPNE3, SETD3, CDYL2, DHX9, ZNF322, DIP2B, FUBP3, EXD2, ZNF24, KIAA0232, CMTR2, GPR107, ARFGEF1, POGK, PCBP2, ATP6V1G1, NCBP2, LARP4, TTC39A, LRPPRC, ENOPH1,
CDS1, LSM14B, TRUB1, TM9SF3, FAM120AOS, SEL1L, ANXA9, GOLGA5, ESRP1, CTPS2, LNX2, ARF3, ZNF12, CERS2, PTPN11, ADAR, SHLD2, APH1A, TBC1D30, EIF4B, SEPHS2, RAB14, TDRD5, DIDO1, UBP1,
TCEA1, FAM199X, RNF139, ATP5F1B, FKBP4, PCMTD2, ZDHHC23, KNTC1, GPR27, ZSCAN32, HNRNPH2, DDB1, TMEM167A, BBS10, CCDC121, IDE, PPP2R2C, EIF4G2, RAB5B, MSI2, AZIN1, ZNF92, GPD1L, SRP54, KDM1B,
NBN, OXR1, DNAJC14, ANKRD46, EIF2AK1, HNRNPK, ATXN1L, OSGIN2, RNFT1, SLC38A1, GTF3C4, MEGF9, RABGAP1, NSF, PDS5A, ATMIN, DLG3, HNRNPF, ZDHHC20, RABEP1, RBAK, RAD17, PUM2, CPT1A, WAPL,
CYB561, GDI2, BRI3BP, PARG, MTMR4, RAB15, PIK3R4, SMG7, AP1AR, PPP6R3, LMBRD2, ERBB3, ARL6IP1, SELENOI, UBXN2B, GSE1, TRIM60P18, ACTL6A, NHERF1, VPS45, AGGF1, FRS2, DCAF7, PHOSPHO2, GGCT,
PRKCI, ABITRAM, TFAP2C, TSPYL4, MAP3K1, PREPL, DHX15, GOLGA1, ESRP2, KDM5B, USP10, MATR3, RHOT1, FBXW2, RBBP7, WDR88, RP11-27I1.4, CCNT1, OPA1, ZNF84, C17orf58, CREBZF, API5, MYO5C, CCDC117,
ARL1, VAPB, HACD3, NSUN7, MTA2, FAM20B, SHTN1, SMG8, SOCS4, ACAP2, STX3, ZBTB33, RMND1, REEP5, ZNF174, SLC30A9, PRLR, SHROOM2, YTHDF1, SCAMP1, AARS1, GSKIP, HSPA9, HECTD1, UBE4A
